# Cushing syndrome due to macronodular adrenal hyperplasia ORPHA:189427

Organism: Homo sapiens
Source: Enrichr library Orphanet Augmented 2021
Set type: genes associated with a disease
Resource: http://www.orphadata.org/

Genes (102):
ACAP3, AKT1, ARFGAP1, ARHGAP33, ARHGDIA, ARMC5, ATP13A1, ATP13A2, ATXN2L, BAG6, BTBD2, CCDC106, CEP131, CHERP, CIC, CIZ1, CLCN7, CPSF1, CTBP1, DAPK3, DCAF15, DOHH, EDC4, EVI5L, FAAP100,
FBRSL1, FBXL19, FZR1, GIT1, GLI4, GNAS, GNB2, GPAA1, GPR137, GPS1, H1-10, HSF1, INTS1, IRF2BP1, KLC2, LRFN4, MAP1S, MAP2K2, MAZ, MBD3, MED16, MEN1, MLLT1, MTA1, NDOR1,
NELFB, PCNX3, PIGQ, PIP5K1C, POLRMT, PPP6R1, PRKCSH, PTOV1, RAB11FIP3, RAB40C, RABL6, RAVER1, RBM42, REPIN1, REXO1, RFNG, RHOT2, RPUSD1, SBF1, SCAF1, SCRIB, SCYL1, SF3A2, SGTA, SLC25A22,
SSBP4, STRN4, TAF6, TAF6L, TAOK2, TBC1D10B, TCEA2, TELO2, TESK1, TMEM259, TMEM94, TRAF7, TRIM28, TSC2, UBALD1, ULK1, WDR24, WIZ, ZBTB45, ZC3H3, ZDHHC8, ZNF598, ZNF628, ZNF653, ZNF768,
ZNF777, ZNF865
